PMC6563616-41388 2018 640 MOESM12 ESM.xlsx-Down-regulated genes-Ensembl Gene Id
Homo sapiens, Enrichr library Rummagene signatures

Study: PMC6563616
Set type: gene sets mined from supplementary tables of open-access papers
Resource: https://rummagene.com/

Labelled down (1017):
TK1, CRYBA4, FGFBP3, GJB1, IFIT1B, PFKL, HLA-DRB5, EID2B, DARS2, ECI1, ERAL1, TRPC1, ROPN1B, ADCK1, HSD17B8, ATRAID, BOC, SKA1, AK4, POLE2, EFCAB11, RTN4RL2, PLCL2, ADGRB2, EPHA2,
PAFAH1B3, CAMK2N2, MBTPS2, PCLAF, IFIT2, GINS2, DNAJC9, PCNA, MISP3, KCTD14, ANAPC5, IFI27L2, NUF2, TESMIN, POLG, CCNB2, DGCR6L, GAS1, MDGA1, ATG16L2, EIF3K, SLC35A1, ATP2A3, TMEM14EP, ABR,
MCUB, RAB1C, KIFC1, DCLK1, UBE2S, FANCI, STEAP3, DNAJB2, EFEMP2, TSPAN17, TRIP13, P3H3, RAC3, HLA-DRB3, HPCA, RNH1, DTYMK, DHCR24, DCST1, GPC6, KAT14, WWOX, ISM2, RIMKLA, SMIM10L1,
MSMO1, CLSTN1, TEDC2, ADORA1, MRPL42, WDR6, IMPA2, ULBP2, TMEM98, STAT5B, INSIG2, UNC45A, PLEKHA3, BUB1, SPEG, KIAA0040, HAPLN3, LTBP4, DSCC1, LAMA5, YBX2, DDX59, RGS19, ERFE, BATF2,
NAA11, EIF2D, BNIP3, MZT2A, EXOSC5, CDCA4, MIF, GLIPR2, GPC1, BCL3, DECR2, ACAT1, EIF5AL1, BARD1, HLX, TM4SF1, LAMP1, GALK1, WRAP73, RNF126, EFHD1, NLRX1, EIF5A, CHST1, IARS2,
SKA3, CNNM3, DHPS, FOLH1, BMP7, PSMB8, SEMA3F, IFI44, PLK1, HLA-DRB1, VARS1, DGCR6, GNAL, RNF122, PARP10, QTGAL, MEIOB, ADA, ZMYND15, ASB2, SLC35B2, TMEM255B, CYP2J2, TMEM134, PLEKHN1,
PLP2, NTHL1, PTTG3P, NME4, SLCO4A1, IL17RE, CCDC124, METTL25B, JRK, ACSM3, PKN1, MAPK3, STK39, MELTF, METRNL, CLYBL, REEP2, LDHD, FAM20C, SAC3D1, HS1BP3, RASD2, ZNF771, PTPMT1, HMGN2,
UPK1A, TAP2, CTSV, CELSR2, TSG101, CXCL16, ZBTB42, GAL, GAS6, LYRM9, HPGD, EBP, DIPK1C, PTTG2, FSCN1, MBLAC2, TMEM145, BLM, SPC25, MAD2L1, STING1, NCAPG2, BARX1, PAOX, TMLHE,
ETFB, NDRG2, MCM2, OBSL1, PLEKHJ1, H2AJ, ANKRD9, HILPDA, DNAJC22, GAMT, OLFM2, NNMT, BCAM, NPB, PAQR4, FADS1, GRHPR, ADGRG2, MAPK8IP2, RAB3A, SLC8A1, TMEM44, EXOSC9, PMCHL1, CCS,
TECR, MCM4, ZNF853, EBPL, RMND5B, STARD4, ARL4C, VRK1, SLC36A4, ABHD14A, CEP55, CHCHD6, FXYD6, MRPL23, CTPS2, APOBEC3F, INTS15, ROPN1, SMS, LRRC45, ADRA2C, SMO, ARHGEF19, NDUFAF8, N4BP3,
CDK5R2, ACAT2, KCNN1, MT1X, TOX, TMCO4, STARD10, IFITM2, PGAP2, PTP4A3, NCAPH, FKBP1B, FBXO43, PBK, HACD1, RNF220, SPIN4, NUP37, CITED1, AIP, ISYNA1, PHYH, GPR3, MLX, COX8A,
MTFP1, RPL10A, DTL, TRAIP, PTDSS1, TOP1MT, VAMP3, TSPAN4, FNDC1, ELOVL3, RNASEH2A, TMEM53, TMEM54, NEIL2, ST6GALNAC2, DTD1, DCXR, RETSAT, FDPS, FAHD2B, CDC45, PTRH1, GFM1, SOX18, EDEM2,
NIT2, APLP1, AMH, FBXL16, PPP2R3B, ST7, PIGV, DYSF, ADAMTS7, RAB26, GGH, FANCG, TNFRSF21, B3GALNT1, GINS1, NNT, PYCARD, NLGN2, PTPRU, PRSS16, ADSS1, LHPP, LINGO1, ATP5ME, ALDH7A1,
NSMCE1, CDC25C, IMPDH1, SLC9B1, CNFN, HDHD5, PLIN3, WDR4, QDPR, MTFR2, PDZD4, SNTA1, RPS3, FZD2, SYP, LSM5, TMEM42, SLC27A3, TYSND1, COL6A1, TPI1, FXYD6P3, PCIF1, IFI27L1, RAD54L,
NFYB, TTLL12, SLC17A7, NDUFS6, TIMM21, PALM, DDX60, ETS1, PEX7, CPT2, CAPN3, RSAD1, PARVB, EEF2, NSMCE4A, NBN, RAB27A, LLGL2, ARV1, HDAC6, SLC33A2, HDDC3, POLD1, PRELID2, SNCB,
PRDM13, TYR, ACOT1, LRRC4B, ARL2, SYNE3, FANCD2OS, DIPK2A, ART3, RCCD1, BEND5, DUT, TMPRSS5, MESD, MATN3, SNX17, IDH2, LYPD6, DHODH, CHRD, PPP1R14C, QSOX2, NOL3, MAPK1, DGKQ,
COMMD1, IFI27, GAPDHS, USP13, ITPRIP, UBA7, PXMP4, GNAZ, PPP1CA, OR2W3, DCAKD, PPTC7, PTGR3, TUSC1, ATP10A, PYCR2, VPS35L, PHF7, OIP5, VAMP5, INSM1, GPS2, STAM, NEUROG2, SLC25A30,
PROCR, TMEM164, CDCA7, FADS2, FBL, ALDH3B1, CD70, NRM, NKX2-4, FYTTD1, PRC1, KCNJ4, REEP6, CAMKK2, PCCB, C1QL4, KDM1A, OLFML2A, VEGFB, TMPRSS13, YIPF5, NIF3L1, ARVCF, CENPW, GLTP,
KIAA0930, CKMT1A, RFC3, SNCA, HROB, POLA2, COX18, PERM1, CDK1, MAPK11, SPATA20, ARHGEF25, CLN8, NIPAL3, MESP1, SLC66A2, EFNB3, TBCD, CARMIL3, FANCD2, LDAF1, PPM1J, RAD51C, STOX1, CFD,
USP22, HOXA5, DMBX1, CLCN4, NTRK2, KRABD5, TMEM245, PRELID1, TRIM7, CYFIP2, NUDT1, CA9, IGSF8, RTBDN, DLL1, PRMT1, DCTPP1, UFSP1, OPRL1, GLRX2, CASKIN1, ABHD11, PIM3, HS3ST1, HSPBP1,
TXNL4A, SAAL1, RAD51, EFNA3, IL15RA, TXNRD3, ENTPD8, CGREF1, BOK, ABCB7, REXO5, FRAT1, ZDHHC24, MRPS26, HNRNPAB, DOK5, TERT, HAUS4, RAB1B, SERPINF1, PRIMPOL, STMN3, APOBEC3B, PARP12, ATPAF1,
SLC19A1, CCDC22, NDUFV1, SLC35E3, CD40, MPPE1, ORC6, CYB5B, NHP2, PTTG1, VAMP8, PSCA, PRDM8, SLC48A1, ARB2A, PTK7, CCDC71, THG1L, UNC5B, PRUNE1, FBXO5, TTF2, SDHAF4, HK1, ACTG2,
TGFB1I1, MRPS14, TMEM14C, MZT2B, RAD23A, TOR3A, MED16, CYSRT1, SUCLG2, CNRIP1, EML2, GPX1, ASF1B, MYDGF, RPS6KA1, AUP1, DDB2, CERS1, ALDH16A1, ATP8B3, IMPDH2, EXO1, ACTB, RFC4, DPYSL4,
MPP1, PRDM5, LTBP1, TCF15, ADCK2, D2HGDH, PMCH, BRI3BP, CENPI, LMAN2, FABP7, UCN, FBXO7, DHX58, CDK14, SDSL, CBX6, BCL7C, TMEM120A, POU3F1, HACD4, UPRT, AADAT, APOBEC3D, FAHD2A,
RAB38, FOXF2, ULBP3, TCF19, FARSA, BLVRA, KIF26A, MAP2K6, DNAAF3, ATP9A, HES2, B4GAT1, SLC25A13, IFIT1, IFITM1, GJD3, CTLA4, RPL15, DIRAS1, ARMC1, ZFYVE28, TMEM14DP, WNT6, LRFN4, NHERF2,
SLC37A4, CDT1, POMGNT2, CTSL, SMPDL3B, THEM6, CETN3, NXPH4, TCTN2, CSPG5, PIGN, MTHFS, EPS8L1, RAPGEF3, ERGIC3, TMEM218, ACOT2, MCM10, SLC25A1, SPOP, EMC10, SCN4B, DISP2, PACC1, GOLGA7B,
RPS6KA4, SLC16A13, TMEM35B, ETNK2, ISM1, NOXA1, ALG9, CCNA2, SAMD13, SHISAL1, SERINC2, HIBADH, PSMB9, FAM171A2, GHDC, APOBEC3H, FOLH1B, MXD3, RAMP2, ORAI3, FHL3, IFIT3, CCDC152, EVA1A, KCNK13,
FAM174A, AGAP2, PIWIL2, HEMK2, PSME1, GTF2F2, MEGF6, MRPL27, TUBA1A, ITPRIPL2, HLA-DRB4, IGFBP3, EME1, WDR54, NREP, GPR107, RPL17, CD74, INSIG1, HSD11B2, NUDCD3, LBR, FLNA, TRADD, FEM1A,
PEX12, LGALSL, CCDC167, SERPINB6, RMI2, NSMF, SYCE2, SMPD3, OAS3, XRCC3, NLRC5, GABRA5, BRD3, SLC45A3, ABHD14B, FAM171A1, TMSB15A, TARS2, CMTM6, SLC29A4, ST3GAL5, CENPA, PIGU, PCSK2, HACL2,
GSDMD, IBA57, KIRREL2, PDLIM4, FITM2, SLC47A2, INSR, NUDT8, LPAR3, RLBP1, WDR1, CBX7, MAGEE1, RHOA, CBR3, TRAPPC2L, TUBA1B, B4GALT1, ZNF575, PDZRN3, STK32C, ABHD8, RPS6KL1, MT2A, GPM6B,
RHBDL3, TP53I13, PYM1, DLGAP5, GM2A, FZD5, MAOB, C1RL, DECR1, IDH3B, LRP11, AGRN, MACROD1, TOR2A, TMEM8B, HINT2, ADAMTS14, HCRTR1, FIG4, ASB13, ISG15, STOML1, AIF1L, NARS2, PLA2G6,
OCA2, DAZAP2, GPR176, HLF, ACOX3, PGGHG, ULBP1, PPP1CC, RTN2, TMTC4, PTGES2, RNF187, PLPP1, ICA1, SGSH, LNPK, CKS1B, SLC67A1, DNAAF5, MPV17, DPYSL3, TRIM65, SEPTIN3, CDCA5, TAGLN2,
MYB, JOSD2, TNNT1, LIG1, FSTL3, TMEM51, MSI1, GPT2, ISOC1, CLEC11A, IGFBP6, MPND, TMEM170A, IFITM3, MMAB, TXNDC16, TMEM80, PLS1, H1-10, PPP1R3F, CCM2, APH1A, SDHAF1, NDUFS2, ARHGAP24,
SUMO3, ARPIN, SMC2, BCAR1, POC1A, TAFA5, SNRPD2, HERC6, ANTKMT, GPC2, LSM4, PRMT2, MELK, MMS22L, SRSF2, HLA-DRA, CCNB1, FAM216A, ALDH5A1, SAYSD1, TOMM20, CD79B, E2F1, TMEM205, CABP1,
RIMS3, SPIRE2, CHCHD5, B4GALNT1, TMEM101, EMP3, SLC25A10, TMEM168, LRP3, CENPM, MTERF1, MMGT1, ACSS1, ZWINT, CAPG, SIVA1, EBF4, LMNTD2, DPM3, SCD, TKFC, DSP, TRAPPC6A, SLAMF9, GALNT12,
TARBP1, IL17RD, DHFR2, CHAF1B, ECH1, PCK2, CCDC61, TYMS, RTL8C, HCN3, NSG1, CCDC159, POLD2, SLC44A3, PHLDA3, AKT2, AAMP, SLC47A1, BRD3OS, ECHDC3, TMEM177, PXMP2, CD99, KCNAB2, GPC3,
KHK, SLC24A1, UBE2T, RTL8A, TELO2, ANG, RAN, TPBGL, EMID1, ANO8, NIPSNAP2, CKMT1B, DHFR, WNT5A, TMEM14B, EPHB4, DYNC1I1, C1R, UBA3, FANCC, ACTG1, ABHD17C, PITPNM1, ZNF395, NDUFB8,
NPTN, ANKRD37, EPHX2, F2RL1, NEU1, KCNK5, ABCG4, FASTKD4, SCML2, PKMYT1, ELOVL2, ARF5, TRIR, VAV3, PIGZ, GLYCTK, GUSB, ACAN, DNPH1, GPR27, CDR2L, TEAD4, APOBEC3G, ARFGAP2, MCM5,
TMEM129, ERH, PPM1N, FANCE, AURKB, TM7SF2, ROGDI, ST8SIA4, FBLN1, SKIDA1, RPL39L, RFT1, RPP25L, CYB561A3, CPNE2, SYT17, IL16, CD9, NTN1, DNAJC4, PHF2, DLL3, SYNGR3, TMEM86B, CFAP157,
FAM149B1, NDUFS7, PALD1, CDH26, ECSIT, CREB3L4, TPBG, RTL8B, BLVRB, GASK1B, PSMB10, ADIPOR2, APEH, SLC66A3, CDC42EP3, DNPEP, NYAP1, PLSCR1, PLPP2, ACP1, TTC5, VASH2, FGFR1, PMCHL2, PARPBP,
NBEAL2, REX1BD, ALDOA, TTK, OSBPL5, SLC29A1, SLC39A1, CPE, ACBD4, DPH6, CHST14, LTO1, RWDD2B, RAB27B, C1QL1, AK4P3, H1-0
